# traumatic brain injury

Organism: Homo sapiens
Source: Alliance of Genome Resources disease annotations
Evidence codes: IDA direct assay; IEA electronic annotation

A brain disease that is characterized by brain dysfunction caused by an outside force, usually a violent blow to the head.

Associated genes (56):
- PTGS2 (prostaglandin-endoperoxide synthase 2): marker via orthology, IEA based on Ptgs2 (Rno)
- LAMP2 (lysosome associated membrane protein 2): marker via orthology, IEA based on Lamp2 (Rno)
- TNF (tumor necrosis factor): marker via orthology, IEA based on Tnf (Rno)
- FTO (FTO alpha-ketoglutarate dependent dioxygenase): marker via orthology, IEA based on Fto (Rno)
- TP53 (tumor protein p53): implicated via orthology, IEA based on Tp53 (Rno)
- ADAM10 (ADAM metallopeptidase domain 10): marker via orthology, IEA based on Adam10 (Rno)
- BDNF (brain derived neurotrophic factor): marker via orthology, IEA based on Bdnf (Rno)
- NTRK2 (neurotrophic receptor tyrosine kinase 2): marker via orthology, IEA based on Ntrk2 (Rno)
- APP (amyloid beta precursor protein): implicated, IDA PMID:29320530 | marker via orthology, IEA based on App (Rno)
- CASP8 (caspase 8): marker via orthology, IEA based on Casp8 (Rno)
- MMP2 (matrix metallopeptidase 2): marker via orthology, IEA based on Mmp2 (Rno)
- MAPT (microtubule associated protein tau): implicated via orthology, IEA based on Mapt (Rno)
- NFE2L2 (NFE2 like bZIP transcription factor 2): marker via orthology, IEA based on Nfe2l2 (Rno)
- CXCL12 (C-X-C motif chemokine ligand 12): marker via orthology, IEA based on Cxcl12 (Rno)
- PPP3R2 (protein phosphatase 3 regulatory subunit B, beta): marker via orthology, IEA based on Ppp3r2 (Rno)
- NOX1 (NADPH oxidase 1): marker via orthology, IEA based on Nox1 (Rno)
- CCNG1 (cyclin G1): marker via orthology, IEA based on Ccng1 (Rno)
- TGFB1 (transforming growth factor beta 1): marker via orthology, IEA based on Tgfb1 (Rno)
- C3 (complement C3): implicated via orthology, IEA based on C3 (Rno)
- CTNNB1 (catenin beta 1): marker via orthology, IEA based on Ctnnb1 (Rno)
- DRD2 (dopamine receptor D2): marker via orthology, IEA based on Drd2 (Rno)
- BID (BH3 interacting domain death agonist): marker via orthology, IEA based on Bid (Rno)
- GRIA1 (glutamate ionotropic receptor AMPA type subunit 1): marker via orthology, IEA based on Gria1 (Rno)
- HSP90AA1 (heat shock protein 90 alpha family class A member 1): marker via orthology, IEA based on Hsp90aa1 (Rno)
- IL1B (interleukin 1 beta): marker via orthology, IEA based on Il1b (Rno)
- DRD3 (dopamine receptor D3): marker via orthology, IEA based on Drd3 (Rno)
- CYP2D6 (cytochrome P450 family 2 subfamily D member 6 (gene/pseudogene)): marker via orthology, IEA based on Cyp2d4 (Rno)
- METTL14 (methyltransferase 14, N6-adenosine-methyltransferase non-catalytic subunit): marker via orthology, IEA based on Mettl14 (Rno)
- WNT3A (Wnt family member 3A): marker via orthology, IEA based on Wnt3a (Rno)
- CIT (citron rho-interacting serine/threonine kinase): marker via orthology, IEA based on Cit (Rno)
- PDYN (prodynorphin): marker via orthology, IEA based on Pdyn (Rno)
- CD163 (CD163 molecule): marker via orthology, IEA based on Cd163 (Rno)
- PYCARD (PYD and CARD domain containing): implicated via orthology, IEA based on Pycard (Rno)
- PTGS1 (prostaglandin-endoperoxide synthase 1): marker via orthology, IEA based on Ptgs1 (Rno)
- IL6 (interleukin 6): implicated via orthology, IEA based on Il6 (Rno)
- FUBP1 (far upstream element binding protein 1): marker via orthology, IEA based on Fubp1 (Rno)
- HSP90AA4P (heat shock protein 90 alpha family class A member 4, pseudogene): marker via orthology, IEA based on Hsp90aa1 (Rno)
- PPP3R1 (protein phosphatase 3 regulatory subunit B, alpha): marker via orthology, IEA based on Ppp3r1 (Rno)
- DRD4 (dopamine receptor D4): marker via orthology, IEA based on Drd4 (Rno)
- PDE10A (phosphodiesterase 10A): marker via orthology, IEA based on Pde10a (Rno)
- BAD (BCL2 associated agonist of cell death): marker via orthology, IEA based on Bad (Rno)
- PTGER2 (prostaglandin E receptor 2): implicated via orthology, IEA based on Ptger2 (Rno)
- CAPN1 (calpain 1): marker via orthology, IEA based on Capn1 (Rno)
- NR3C1 (nuclear receptor subfamily 3 group C member 1): marker via orthology, IEA based on Nr3c1 (Rno)
- DRD1 (dopamine receptor D1): marker via orthology, IEA based on Drd1 (Rno)
- CASP3 (caspase 3): marker via orthology, IEA based on Casp3 (Rno)
- TH (tyrosine hydroxylase): marker via orthology, IEA based on Th (Rno)
- CAPN2 (calpain 2): marker via orthology, IEA based on Capn2 (Rno)
- GNAL (G protein subunit alpha L): marker via orthology, IEA based on Gnal (Rno)
- LCN2 (lipocalin 2): marker via orthology, IEA based on Lcn2 (Rno)
- SOX2 (SRY-box transcription factor 2): marker via orthology, IEA based on Sox2 (Rno)
- TPH2 (tryptophan hydroxylase 2): marker via orthology, IEA based on Tph2 (Rno)
- CASP9 (caspase 9): marker via orthology, IEA based on Casp9 (Rno)
- CYP2D7 (cytochrome P450 family 2 subfamily D member 7 (gene/pseudogene)): marker via orthology, IEA based on Cyp2d4 (Rno)
- NGF (nerve growth factor): implicated via orthology, IEA based on Ngf (Rno)
- AHR (aryl hydrocarbon receptor): marker via orthology, IEA based on Ahr (Rno)

Identifier: DOID:0081292
Synonyms: Brain Trauma; brain traumas; TBI (Traumatic Brain Injury); Traumatic Brain Injuries; Traumatic Encephalopathies; traumatic encephalopathy
Parent terms: is a Brain Injuries
